# pyramidal neuron development

Organism: Macaca mulatta
Source: Gene Ontology annotations
Aspect: biological process
Evidence codes: IEA electronic annotation

The progression of a pyramidal neuron from its initial formation to its mature state.

Genes annotated directly (3):
- OGDH (oxoglutarate dehydrogenase): involved in, IEA
- SCYL2 (SCY1 like pseudokinase 2): involved in, IEA
- UQCRQ (ubiquinol-cytochrome c reductase complex III subunit VII): involved in, IEA

Further genes annotated to more specific terms (2):
ADAT2 ZMIZ1

Identifier: GO:0021860
Parent terms: is a forebrain neuron development; part of pyramidal neuron differentiation
Child terms with annotated genes: pyramidal neuron migration to cerebral cortex (2)
